# ovarian dysgenesis 10

Organism: Caenorhabditis elegans
Source: Alliance of Genome Resources disease annotations
Evidence codes: IEA electronic annotation

A 46 XX gonadal dysgenesis characterized by primary amenorrhea and absent puberty that has material basis in homozygous mutation in the ZSWIM7 gene on chromosome 17p12.

Associated genes (1):
- sws-1 (SWIM-type domain-containing protein): implicated via orthology, IEA based on ZSWIM7 (Hsa)

Identifier: DOID:0061014
Synonyms: ODG10
Parent terms: is a autosomal recessive disease; is a 46 XX gonadal dysgenesis
